NKX6-2
Homo sapiens, Harmonizome dataset JASPAR Predicted Human Transcription Factor Targets 2025

Link: https://ncbi.nlm.nih.gov/gene/84504
Set type: transcription factor
Association: target gene-transcription factor associations predicted using known transcription factor binding site motifs
Measurement: association by computational motif search

Genes (1480):
AKAP17A H4C15 COPS2 DDI2 TUSC3 GABRA1 H3C7 FCRLB OPN1MW3 ITGA10 OR4K17 TRAFD1 OR8I2 CCDC152 HYAL4 ZRANB1 CATSPERB ZFP37 DUSP28 MYH4 API5 PP2D1 GPR141 OR8H2 SLC38A1
OR8U1 FABP9 BUB1B-PAK6 EYS PLN ETFBKMT OR4N2 CPA5 SPTA1 GPHRA NR2F2 HINT3 NNT OR5AL1 EFCAB3 UGT3A1 OR2T5 DOT1L TAAR8 HTR3E ZFAND2B OR2L5 DNAI7 RIPOR1 YY2
UBA3 ENTHD1 FAABTP MRPL48 GMNN OR10K2 TMEM225B SLC9A4 ZNF117 ELMOD1 ERV3-1 PDE8B PITRM1 TAX1BP1 ADH7 TAS2R10 OR6Y1 LIPI TRIM64 ZFHX4 STRADB MAPRE2 CYLC2 CYP7A1 HLA-DQB2
IFNE MSR1 LYG2 GRWD1 OR5AR1 GOLGA1 SSU72L6 PGAP4 IGSF5 LRRC69 ICE1 OR10AG1 TRIM6-TRIM34 AGR3 THEMIS TRIM49D2 FABP2 OR4N5 CCR2 TOX4 STX19 PI3 SMR3A PCDHB13 OR6C2
MGAT4C DLC1 MFSD11 PDK4 CST8 FGF12 ETFRF1 GMNC SLC15A5 ZMPSTE24 ASB11 GOLGA8N SLC25A46 MEF2C KRT24 OR4C6 RRAGB GRIA1 SMARCAD1 NPVF GRID2 CLDN12 OR52A1 EVI5 OR4K14
RGS1 KLHL41 SLC13A1 C6orf89 OR8S1 POSTN SLC5A12 CD163 FAM47E-STBD1 GPRC6A NDNF CERKL DEFB114 GLMN ARHGEF26 PMEL CNTNAP2 SNRPN PEX7 VPS72 FOXC2 DEFB130A POLR1B OR2L2 RNF20
OR4Q2 OR4M2B ZNF519 SPATA9 ANKUB1 MAGOHB SRI DDX60L LRRC70 OR2L13 OCLN DCN RBMXL2 OMD ABCA10 GUCY2D ASB14 CASP1 DMAP1 PCDHA6 CCNG1 OR6C6 S1PR1 GZMH LEKR1
NEBL ARTN OR10G7 OR52J3 RBMX PCDHB11 TMEM178A MRPS35 IMPG1 GNL3 OR1Q1 TSPAN6 LGALS9C LSM6 JAK2 EPYC SCN3A PM20D1 OR2G6 OR10A3 OR2J1 HTR3B OR5M3 MYPN OR6N1
GABRR2 NPFFR2 TM9SF4 SGMS2 SPINT4 OTOL1 STEAP2 SLC22A7 GIMD1 CR1 NEU3 PCDHGB3 ENAM PABPC5 MIURF KRT28 OR4F15 RGS21 TAFA2 PRR20E TVP23C-CDRT4 DYRK1A RBBP5 SOX4 VCX3B
OR52E1 TMPRSS4 GPR65 DDAH1 TACC1 RPE65 LDHB EHHADH PRPS1L1 KLHL10 IL5 CLEC1B P2RY13 IL23R LYPLAL1 NUBPL RFPL4AL1 SPRYD4 RFPL4A WDR76 CACNG8 ETNK1 MFAP1 PMF1-BGLAP CPNE2
OR4F17 NIPSNAP3A TRIP4 OR10K1 TRAPPC3L PCLAF NDEL1 TSPAN19 ABCB1 LRRIQ1 KIF2B FNDC7 HECA ZMAT4 DTHD1 RBM33-DT GOLGA8T GOLGA8H GOLGA8J OR4L1 CD200R1 TAAR9 GJE1 OR5L1 OR2AP1
ZNF536 DUXB DNM3 GJA8 SCYL2 CLEC17A ZNF124 FMO4 SALL4 ZBBX EIF4EBP2 OR9K2 RASSF6 CUBN KIAA0408 TBL1X UBN2 MTR NKAPD1 ITGAV COL14A1 SUGCT ACSS3 FANCC OR2L3
ERCC1 POLR3F DEFB107B OR5L2 DEFB110 PRKG2 LPAR4 TRPM8 FRMPD4 OR5I1 MSRB3 GYS2 LUZP2 ERMP1 OR4K5 OR4K2 GFRA1 CXXC4 IMMP1L OR5H6 LYRM7 PCDHB14 PTPRQ IDO2 CDKL4
MIPEP TRPC1 CMKLR2 FCER1A SFTA2 SLC38A9 RGS18 IFNG ADAMTS13 MC2R OR4P4 GTPBP1 GIMAP2 KCNJ2 CRISP2 SLC26A3 REXO2 CLEC3B DMXL1 VSIG2 SPDYE8 DORIP1 INVS MMP12 CHGA
ZNF681 KRTAP2-2 OR52N4 CDC42EP3 OR8J3 FAM204A IGSF6 PCDHGA3 PFKM RPL4 GLRX5 OR5T3 OR1B1 FUNDC2 ACAD10 IL36RN HTR4 GEMIN8 ANGPTL3 ALG13 CEACAM21 RNASEL TECTB MACC1 DSCAM
OVCH2 RNF133 AFF1 CRYGS NAPG HEPACAM2 OR4S2 PSMC2 DUSP12 SYK OPN5 ZNF585A CSGALNACT2 ZC3HAV1 SELENOI WDCP BRD3OS ITPRID1 TRIM51G SORBS3 SKA3 NAT9 OR8B8 IBSP XIRP2
DCTN3 P2RY12 HSD17B2 UBQLNL PIK3C2G A1CF ADAM28 NEUROD1 CTIF DHRS9 KRTAP4-9 PRR27 MYRFL OR13D1 LOC100996750 OR10A4 TTC39C TRPS1 KLRC1 COL4A2 CFHR3 IL31RA PTP4A1 ITFG1 PRKCH
ZNF770 OSTN SHROOM3 CYLC1 FMO3 CSN1S1 CFAP73 DEFB130B SSU72L5 SLC38A12 CEP128 DSG4 OR2A7 LYRM9 OR4Q3 PCNX4 DRC8 PSMA7 TMPRSS11F CADPS2 HFE TSPAN13 PLCL2 LRRC19 FBXO38
DCAF8L2 TMEM156 SAYSD1 WFDC11 CHD1L TM4SF4 PCDHB6 UGT1A5 TMPRSS11B GLIPR1L2 CHURC1-FNTB SLC2A2 RTTN STRIT1 MAGT1 PTPMT1 MGP WDR11 ZNF596 PCDH10 CCL18 ANKAR SEC11C CARD6 TRPM3
KIAA0825 OR4C45 MPP2 CACYBP CLCN3 BMP4 OR4C13 CXCL8 SNX7 LMO1 CABLES1 AMTN OR6C65 TRPC6 CASP4 CEP290 PCDHB3 OR51A7 OR4N4 PCDHA5 MLPH ING4 SLC11A2 OPN3 MLANA
OR51M1 OR6C68 RBL1 TRPC7 AK5 SMIM30 OR9H1 FUBP3 EFCAB11 TDP1 APOL3 CDC14A NLRP4 DEFB127 MYO1B DTX3L ANKEF1 TNFSF15 TRO KBTBD11 SLC25A16 SHPRH VWA5A PCNX1 PPP1R2C
ATP6V0D2 SMCP CFI AGXT COL5A2 KCTD6 WASF2 PCDH18 POLR3B OR9A2 OR8B12 CHRFAM7A PLGLB1 DNAJB6 TTLL3 ARRDC3 DIRAS3 NME5 AKAP1 CCDC81 OTOA LRRC28 RNASE12 CNKSR2 KLHL8
KERA WDR72 EXOSC3 UBASH3B SPX TRIM73 CRISP1 IAH1 PAK4 UGT2A2 LECT2 GPC3 PPIAL4E UCHL1 RBM14-RBM4 DEFB132 WDR49 CNTN5 ZPBP GPC6 ARMCX5 EIF3E OTX2 UPF3B MTAP
OR10A2 TVP23B MSH5 HADH C8A ACSF3 PAPPA2 CYB5R4 ZNF727 EFCAB13 HSPA1B RIOK2 SLC38A6 KCNF1 STARD3NL OR14J1 DLX1 CHCHD2 GSTA5 SCO1 SULT1E1 PCDHA10 UNCX IL15 MS4A1
LRRN3 OR9I1 MPV17L FYCO1 OR8H3 TRIM22 CLPSL1 MFN1 RNASE9 GPA33 GNG11 PCGF6 CR2 METTL2B NDUFA8 NBPF19 IFNAR1 CD200R1L VANGL2 NKAPL APOOL CRYAB SLCO1B3 OR7C2 TRPA1
SAMD9L L3MBTL1 ASB4 KLB CAPN7 FAM240A FKBP14 HLA-DMB SMU1 OR13G1 DCD GLRB NFATC4 ACY1 RRH PCDHGA7 HESX1 OR2M3 GLRX2 HDAC1 ERMN DEFB119 WFDC10A AGBL5 BPIFC
ADAM20 HTN3 CREB5 XPOT IQCB1 CENPF REPIN1 CDC73 SPINK14 NUDCD1 SLCO1B1 HMSD NME9 IQCJ KRT23 ZNF664 UGT1A3 TMEM176B LURAP1L COL4A6 COL4A5 TAS2R9 MYH15 PGC PM20D2
GPR87 AP5M1 MTFP1 TMEM126A SPRY1 MYH1 EIF4H TUT7 GOLGA8Q GGA1 MGA RAPGEF3 CHMP6 OR7A5 CRNKL1 GFRAL PPIG RBM27 MUC15 APBB1IP ZNF620 KRT222 EHF CMC2 GLYATL3
OR5T1 CLEC7A OR2T11 CNBD1 DEFB112 PRKG1 PMEPA1 IFI16 PLGLB2 CLCA4 BCAS4 ZBED3 NUP133 AGPAT5 GABRG2 GABRG1 MMP10 IL33 OR8K1 CD101 SNX12 ZNF619 CLEC2D RNASE7 NMUR2
CLCN5 ERC2 RFTN2 BRINP2 TNFAIP3 DEFB106A ARHGEF10L SERF1A SERF1B ADAD1 BCS1L CD163L1 CUTC ATP11C ABCC9 TMPRSS11D NEO1 TAS2R39 OR7C1 CSDE1 CXCL11 GHRHR MON1B POU2F1 ZNF444
RPS8 CLDN14 TNFRSF11B PRXL2A GRAMD2B MRNIP MARCHF9 SPATA31F1 FTCDNL1 SRD5A3 PSMB1 FOXN3 COBLL1 INSL5 CTAGE8 SOSTDC1 PAGE5 DBR1 EED POLN APBB2 PSKH2 OR5D16 WDR41 PIH1D2
ZNF708 OR9Q2 PAG1 ZNF670 PRSS56 ZFP69 SLC24A4 ZNF292 OR10G3 RAVER2 ANKRD44 VLDLR PLXNA4 CMTR1 GNAO1 HAUS3 CA1 HSD3B2 SLC16A9 CRB1 CD40LG CD1E FCGR1A LRRTM3 CTR9
BCAP29 OR6C3 KRTAP22-2 MTMR9 IL9 RB1CC1 TFEC IL38 RSPH4A BAZ1A SEMA4B PRPSAP2 PCDHGA9 SEPTIN14 MRPL58 RARS1 LRIF1 IFT88 FKBP1B CASQ2 IL26 ELP4 ASXL3 ERVV-1 KLHL15
FANCB HOXA4 GSTA1 SMIM19 RIPPLY2 DCTN6 BROX C8B LRRK2 RNF125 CAPZA2 COX6C FIBIN MAB21L2 UTP14A PROSER1 ARPP19 RPS6KB1 SCRN3 BPIFB6 MAP3K19 ZBTB8A OXSM OR10R2 CYSLTR1
LAPTM4A BTNL2 PAMR1 ARHGAP24 NANS FLVCR1 PCDHGB4 COL28A1 OR2T12 MPZL3 TAF7 CELA2B ZNF677 OR13A1 TYRO3 USP30 CYP2C19 TJAP1 TUBD1 OR10G9 OR10G8 DBF4B ATXN7L3B ANGPTL1 AMACR
LANCL2 ANKRD30B CEP41 DHRS2 ABRACL TMEM167B RNASE3 MRRF DEFB105B TENM3 TCEAL2 FBXL15 TMC1 DNAJA1 ACOT12 LMBRD1 CDK10 FAM216A SEC24C DTNA CEP97 TMEM218 USP53 ADGB TMEM63B
OR5F1 MYOM2 FCRL5 ARHGAP11B DLAT APTX DRAM2 ASB18 ZNF41 OR10A7 FDX1 TBX19 GLYAT ZNF462 OR4C3 TMEM244 ZEB2 OR8A1 LRRTM1 LCE1F ASB15 CFHR4 TIPARP TAS2R7 TAS2R3
ANGPT2 CD300E PCDHGA10 IL12RB2 IFIT1 FIGN SNX24 PRRG4 ATP12A MSX2 SUMO4 STXBP3 FBXW10 OR6K6 MYOT S100G KRTAP15-1 ARFIP1 TNPO1 PYROXD1 RNF180 CFC1 DOK5 VDAC2 PRR23D2
MOSPD2 UFL1 HRNR MYH8 GPR34 C3AR1 RTRAF GET1 SELENOK SLF1 DMAC1 H4C7 PPP4R3C LINC02610 ZNF892 CIRSR CSNK2A2IP TMC5 TMEM252 QPCT OR5B2 MRPL15 PHLPP1 MTUS2 TLR10
KLF7 KRTAP19-3 SEMG1 OR7G2 ZKSCAN2 FUT5 MMP1 MYCN TNMD OR4M1 OR5A2 SPAG6 IL18R1 GTPBP8 PFDN4 GLIS3 OR4C11 HAUS2 OR12D2 ATP1B3 FFAR4 LRRC57 MRPL54 CRISP3 OR52H1
CARD18 TXLNB OR11H4 CSRP3 PLEKHG7 OR5P2 MBNL2 RAB44 IFT22 LIX1 DTX4 SLC9A9 TBX6 AASDHPPT NPIPB8 LGSN CSF1 RGMB TMEM106A SNU13 H2BC4 DLGAP5 IFI35 ZNF674 BDNF
NUDT19 TDRKH OR5K3 CYTIP ZCCHC8 FASLG TRIML2 ZNF302 GLIPR1 AZIN1 SLC25A38 RMND1 CTSV ROCK2 AICDA PDHX SFRP4 NEDD1 SSR3 HOXD8 HOOK3 MAP3K13 PRAMEF12 SPANXN4 DAPK1
EBLN2 CTNNA3 PREX2 SBDS KRTAP19-4 ABCG1 SULF1 MANSC1 TFAP2D HTR2A NBPF4 UGT3A2 ZKSCAN1 ACTR10 FZD2 ANKRD33 CD83 FER UBR1 IL17F TMEM52B HIGD1B OR14I1 GALK2 PCDHGA12
OR5AS1 FGF7 DEFB105A FAM110A FNDC3A PHF5A TCEAL8 ENSA KLHL28 TRIM42 PPP2R3C RPL38 SGK3 ACTBL2 CEPT1 PBOV1 KDM6A ZNF718 OR2J2 EPC2 CABS1 MRPL50 KRTAP21-1 OR5K2 SCGB2B2
PDCD2L OR2A42 AIG1 SEZ6 COQ10B SLC26A2 ENPP4 COX4I1 CETN3 CPED1 RTCA NAMPT KIT OR8D2 ANXA10 OR4F6 NT5C3B OR2A14 GZMK OR6K3 ESR2 C1QTNF2 RARS2 ORC3 UTS2
FAM217A DDX11 NTPCR KIFAP3 OR10X1 OR52E6 GC USP43 PKD2L2 OR2T8 A4GNT YAP1 YPEL2 ZNF728 STATH NAXE SLCO1B3-SLCO1B7 CCDC196 OOSP4A DEFB109B OR4N4C CIMIP7 HEMK2 SCPPPQ1 DCPH1
ITGA4 ABAT CFH PHACTR1 GOLGA8B ZNF830 RAB33B KRTAP1-4 DHRS13 CFAP126 OR4D6 PEX11G INPP1 AGAP4 ARL13A VSTM4 OSBP2 SERPINI2 DMRTA1 PATE4 ANKS4B MAPK4 LMOD3 COX6A2 IL20RB
OR5H15 CNOT12 CXCR5 PNN DNAJB13 TFAP2B MBOAT4 GPATCH2L HYLS1 APPL2 TBK1 HSF2 FOSB BPIFA3 TRIM23 BAG2 FZD6 ERP29 ANKRD1 ANXA1 KRTAP9-7 ZC3H11B HOXB4 PPP4R4 ABCA5
SCN8A NCK2 SLC39A12 SLC39A14 CAP1 LARP7 SLC35B1 TRIM40 MCOLN1 PNKD KCNMB3 FABP7 OR2J3 NME4 EPC1 LYST TMTC3 RCBTB2 OR51G2 MAGEB10 GPR52 MYO3A TSLIG1 EQTN ZNF17
MIER3 ST8SIA3 TXLNA PCDHA1 PCDHA4 PCDHB16 LTBP1 NXPE3 LRP12 JAGN1 OR51B2 ARHGAP5 CDK7 COG6 MNAT1 RBM46 HIF1AN ARHGAP18 SMC6 MRPS30 AP1AR CWC22 VN1R2 KYAT1 CFAP65
VEGFD TMEM268 PLPPR5 TOGARAM2 JHY CFAP299 MTLN SSU72L3 OR14L1 SPATA31G1 OR8J2 PLD3 CDCA4 DISP1 HSFY2 KRTAP8-1 SCTR MUC21 OR4C16 WDR54 KIF20B KLRC4 KDM3A PIGA REG3A
CAPN13 PA2G4 OR2AT4 RUNX1 IQCF5 TMEM106B SCYGR2 INSL4 OR8B4 RWDD2A COPS4 OR10Z1 CPA4 DEFB134 CCDC28A SZT2 FLCN GHRH MED8 PRPF18 NR4A2 OR5M10 BRI3BP NUDT12 TMEM74
RNF103-CHMP3 SLC16A7 GPR158 SRFBP1 DDX42 USP26 AMBN HEBP1 CCR8 CXCL13 FLAD1 GSDMC KDM1A ZNF300 FUBP1 SAMSN1 KRT32 KRTAP3-3 SLC38A3 IDI2 MAT1A GABRR3 HTATIP2 WDR44 COPS7A
RGSL1 HHAT GLYATL2 PACRGL TIGAR IPO7 OR5AK2 SNTN DNAJB4 LRRC39 TSHR CCDC82 ANKH UTP6 TERF1 RASSF7 TRPC5OS BCAT2 C1D LEMD3 COL15A1 EHBP1L1 C1QB ATF7 GUCY2F
OR12D3 TRIM74 GPR22 NOL6 TMEM100 MATR3 ZBTB41 JRKL OR11H6 ATP6V1F ZNF18 AKAP9 SLC22A14 ZNF99 WSCD1 TLE2 FAM174A GPR82 RBMS3 NPIPB3 NPIPB4 TUBA4A GPHN RHNO1 IMPG2
SPATA21 SYNPR IARS2 LMNTD2 CWC27 AKNA SPRY3 MRTFB WASHC4 TEX46 SPICP3 KDSR-DT TAF11L7 KRT39 KRT35 OR8J1 UTP14C KDM8 SDF2L1 DAZL ABCA12 LYZL4 ADRA1B FOXG1 NR2F1
KANSL3 SLC39A13 ZBTB37 PPIAL4D PPIAL4G MOGAT1 MYL6B CCT3 EHBP1 MEI4 FER1L5 CDC16 LIPJ OR52D1 AKR1E2 ADPRH ATF7IP PCDHGC3 RNF182 BRIX1 TUBGCP4 MARCHF7 FMC1-LUC7L2 ZSCAN5C ARB2A
PPIAL4H OR1S1 PENK CRADD LIMCH1 TRIM50 HNRNPM STXBP5L MIA3 KCNC3 KCNJ3 THAP6 SPINK7 SPINK6 PPP3R1 CDC7 OR51B6 RNF185 LAMA2 OR51E2 HEY1 FKBP6 MACROH2A2 OR51C1 AP2B1
MUC13 CDH12 SH2D4B DCAF8 NSUN3 APOD CYBB WBP2NL PIAS1 JAM2 ZFC3H1 FAM9B OR4C12 GJA1 GPR4 TRMT5 ZMYM4 MGAM C1GALT1 OBI1 LARGE1 ETDB DDX59-AS1 KRTAP3-2 POLR3E
RAI1 CES5A P2RY2 CWF19L1 GPX2
